Organism: Mus musculus
Source: Alliance of Genome Resources disease annotations
Evidence codes: IEA electronic annotation; TAS traceable author statement

Associated genes (4):
- Cdc42 (cell division cycle 42): implicated, TAS (Cdc42<tm1Brak>) PMID:22354172
- Myo5a (myosin VA): implicated via orthology, IEA based on MYO4 (Sce)
- Myo5b (myosin VB): implicated, TAS (Myo5b<tm1.1Cle>) PMID:26392529; TAS (Myo5b<tm1a(KOMP)Wtsi>) PMID:26201991 | implicated via orthology, IEA based on MYO4 (Sce), MYO5B (Hsa), myo5b (Dre)
- Myo5c (myosin VC): implicated via orthology, IEA based on MYO4 (Sce)

Disease: microvillus inclusion disease
A congenital diarrhea characterized by onset of intractable life-threatening watery diarrhea during infancy, lack of microvilli on the surface of enterocytes and occurrence of intracellular vacuolar structures containing microvilli that has material basis in homozygous or compound heterozygous mutation in the MYO5B gene on chromosome 18q21.
Identifier: DOID:0060775
Synonyms: congenital familial protracted diarrhea with enterocyte brush-border abnormalities; congenital microvillous atrophy; congenital microvillus atrophy; Davidson disease; DIAR2; diarrhea 2 with microvillus atrophy
Parent terms: is a autosomal recessive disease; is a congenital diarrhea; is a glycoproteinosis; is a Malabsorption Syndromes
